GO term: protein modification by small protein conjugation
Species: Dictyostelium discoideum
Database: Gene Ontology annotations
Description: A protein modification process in which one or more groups of a small protein, such as ubiquitin or a ubiquitin-like protein, are covalently attached to a target protein.
Identifier: GO:0032446
Parent terms: is a protein modification by small protein conjugation or removal
Child terms with annotated genes: protein ubiquitination (142); protein sumoylation (9); protein urmylation (3); protein neddylation (4); protein ufmylation (4)
Aspect: biological process
Evidence codes: IBA biological aspect of ancestor; IEA electronic annotation

Genes annotated directly (2):
- atg7 (E1-like enzyme family protein): involved in, IBA
- ubc9 (hypothetical protein): involved in, IEA

Further genes annotated to more specific terms (161):
DDB_G0283193, DDB_G0272202, ubqG, pex12, ube1c, DDB_G0287153, anapc10, prp19, cdc26, DDB_G0275145, DDB_G0268162, DDB_G0277075, rad6, DDB_G0282947, anapc2, med8, ubqB, DDB_G0286511, DDB_G0267886, DDB_G0291199, DDB_G0282391, rbx1, DDB_G0283475, DDB_G0287859, ubqH,
fpaB-1, sae1, ufc1, ubr7, DDB_G0283737, DDB_G0280347, repE, nae1, DDB_G0287799, DDB_G0272196, DDB_G0291011, rbrA, rnf160, DDB_G0289341, DDB_G0271726, DDB_G0290547, DDB_G0278049, ube3a, DDB_G0284599, anapc5, culE, DDB_G0273381, DDB_G0288381, DDB_G0294380, DDB_G0270130,
DDB_G0285763, ube2c, fpaA, DDB_G0288473, DDB_G0283939, DDB_G0275581, ppil2, culD, DDB_G0281657, culC, DDB_G0285063, DDB_G0270014, anapc7, ubqJ, ufm1, DDB_G0277047, DDB_G0271956, DDB_G0278075, culB, nedd8, ubqI, ubqN, DDB_G0270200, pex2, DDB_G0281181,
DDB_G0293212, DDB_G0287221, DDB_G0292744, bre1, ubqD, ube2m, ube2s, DDB_G0287171, DDB_G0282161, DDB_G0281777, DDB_G0283667, DDB_G0279003, DDB_G0285333, DDB_G0275171, cand1, ctu2, ubqO, DDB_G0292128, cblA-2, nosA, pARTg, DDB_G0291612, DDB_G0292642, cdc20, DDB_G0281595,
pex4, anapc6, DDB_G0288093, ube2n, tssc1, DDB_G0286289, cnrK, DDB_G0273643, uae1, wdr24, mip1-1, DDB_G0280457, nedd8l1, DDB_G0283893, uba2, DDB_G0282185, fpaB-2, DDB_G0288697, anapc3, ercc8, cblA-1, DDB_G0281183, ubqF, ubqC, rad18,
DDB_G0282441, DDB_G0288683, DDB_G0279263, anapc11, DDB_G0268546, anapc1, DDB_G0280089, DDB_G0281369, DDB_G0281929, cdh1, DDB_G0280603, ubqA, ube2v, DDB_G0269486, DDB_G0280091, DDB_G0276527, anapc4, nedd8l2, mip1-2, DDB_G0276047, anapc8, DDB_G0284325, DDB_G0277577, DDB_G0278765, ubcB,
DDB_G0281833, DDB_G0278981, pex10, DDB_G0283425, ube2w, culA, DDB_G0274743, ctu1, DDB_G0288345, uba5, DDB_G0276815
